GO term: mitochondrial coenzyme A transmembrane transport
Species: Gallus gallus
Database: Gene Ontology annotations
Description: The process in which coenzyme A is transported across a mitochondrial membrane, into or out of the mitochondrion.
Identifier: GO:1990559
Parent terms: is a coenzyme A transmembrane transport
Aspect: biological process
Evidence codes: IBA biological aspect of ancestor; IEA electronic annotation

Genes annotated directly (2):
- SLC25A16 (solute carrier family 25 member 16): involved in, IBA; IEA
- SLC25A42 (solute carrier family 25 member 42): involved in, IEA
